Sarcoplasmic/endoplasmic reticulum calcium ATPase 2 (ATP2A2)
Therapeutic Target Database, clinical trial target

Gene: ATP2A2
Synonyms: SR Ca(2+)Sarcoplasmic/endoplasmic reticulum calcium ATPase 2-ATPase 2; SR Ca(2+)-ATPase 2; SR Ca(2+)-ATPase; SR Ca(2+) pump; SERCA2; Endoplasmic reticulum class 1/2 Ca(2+) ATPase; Cardiacsarcoplasmic reticulum calcium ATPase; CardiacCa2+ ATPase (SERCA2a); Calciumpump 2; Calcium-transporting ATPase sarcoplasmic reticulum type, slow twitch skeletal muscle isoform; Calcium pump 2; ATP2B
Class: Cation transporting ATPase
EC number: EC 7.2.2.10
Function: Isoform 2 is involved in the regulation of the contraction/relaxation cycle. Acts as a regulator of TNFSF11-mediated Ca(2+) signaling pathways via its interaction with TMEM64 which is critical for the TNFSF11-induced CREB1 activation and mitochondrial ROS generation necessary for proper osteoclast generation. Association between TMEM64 and SERCA2 in the ER leads to cytosolic Ca (2+) spiking for activation of NFATC1 and production of mitochondrial ROS, thereby triggering Ca (2+) signaling cascades that promote osteoclast differentiation and activation. This magnesium-dependent enzyme catalyzes the hydrolysis of ATP coupled with the translocation of calcium from the cytosol to the sarcoplasmic reticulum lumen.

Drugs by highest clinical status
Phase 2: Mydicar (modulator); Gallopamil (inhibitor)
